acetyl-CoA biosynthetic process from pyruvate (GO:0006086)
Mus musculus, miEAA, GO Annotations indirect mature

microRNAs (4):
mmu-miR-136-5p mmu-miR-181a-5p mmu-miR-26a-5p mmu-miR-9-5p
